Relations of Homo sapiens NTN3 in curated interaction databases, through Pathway Commons

NTN3 interacts with DRAXIN (IntAct) [PMID 26190107]; HNRNPH1 (BioGRID) [PMID 26760575]; KIF14 (BioGRID) [PMID 31586073]; NEO1 (HPRD) [PMID 10366627]; PRC1 (BioGRID) [PMID 31586073]; VIRMA (BioGRID) [PMID 29507755].